Organism: Homo sapiens
Source: GenCC gene-disease validity submissions

Genes (3):
- CDC73 (cell division cycle 73): supportive (autosomal dominant, Orphanet) PMID:15531515 PMID:20301744
- GCM2 (GCM transcription factor 2): supportive (autosomal dominant, Orphanet) PMID:27745835
- MEN1 (menin 1): supportive (autosomal dominant, Orphanet) PMID:9792884 PMID:10664521

Disease: familial isolated hyperparathyroidism
Identifier: MONDO:0015027
